Organism: Homo sapiens
Source: DisGeNET, curated associations
Class: Congenital Abnormality

Associated genes (5):
- CYP1B1 (cytochrome P450 family 1 subfamily B member 1): score 0.50; ORPHANET; 1 papers
- MYOC (myocilin): score 0.40; ORPHANET; 3 papers
- LTBP2 (latent transforming growth factor beta binding protein 2): score 0.33; ORPHANET; 1 papers
- TEK (TEK receptor tyrosine kinase): score 0.30; ORPHANET; 1 papers
- GLIS3 (GLIS family zinc finger 3): score 0.30; GENOMICS_ENGLAND; 1 papers

Disease: Hydrophthalmos
UMLS: C0020302
